# cell division failure

Organism: Caenorhabditis elegans
Source: WormBase phenotype annotations

The process of physical partitioning and separation of a cell into daughter cells is abolished.

Genes whose perturbation gives this phenotype (11):
- dli-1 (Dynein light intermediate chain): (RNAi) WBPaper00004901
- egl-27 (Egg-laying defective protein 27;GATA-type domain-containing protein): (allele) WBPaper00003450
- goa-1 (Guanine nucleotide-binding protein G(o) subunit alpha): (RNAi) WBPaper00005878
- gpa-16 (Guanine nucleotide-binding protein alpha-16 subunit): (RNAi) WBPaper00005878
- lin-14 (Protein lin-14): (allele) WBPaper00001011
- lin-16: (allele) WB:WBVar00144273
- lin-5 (Spindle apparatus protein lin-5): (allele) WBPaper00000008; (allele) WB:WBVar00144014
- mab-5 (Homeobox protein mab-5): (allele) WBPaper00000913
- sep-1 (Separin homolog sep-1): (allele) WB:WBVar00144809
- spd-2 (Spindle-defective protein 2): (allele) WBPaper00004200
- spe-4 (Presenilin spe-4): (allele) WBPaper00001612

Identifier: WBPhenotype:0000417
Parent terms: is a cell division variant
